CINP
Homo sapiens, Harmonizome dataset NURSA Protein-Protein Interactions

cyclin-dependent kinase 2 interacting protein. The protein encoded by this gene is reported to be a component of the DNA replication complex as well as a genome-maintenance protein. It may interact with proteins important for replication initiation and has been shown to bind chromatin at the G1 phase of the cell cycle and dissociate from chromatin with replication initiation. It may also serve to regulate checkpoint signaling as part of the DNA damage response. [provided by RefSeq, Jul 2013] (NCBI Entrez Gene Database, 51550)

Link: http://www.ncbi.nlm.nih.gov/gene/51550
Set type: interacting protein
Association: protein-protein associations by co-occurrence of proteins in complexes recovered using IP-MS
Measurement: protein complex by immuno-precipitation followed by mass spectrometry

Genes (2):
AFG2A AFG2B
